Organism: Homo sapiens
Source: Rat Genome Database disease ontology annotations
Evidence codes: IAGP association of genotype and phenotype

Genes annotated directly (1):
- TUBGCP2 (tubulin gamma complex component 2): IAGP from ClinVar; IAGP from OMIM; IAGP from ClinVar PMID:25741868

Disease: complex cortical dysplasia with other brain malformations 15
A cortical dysplasia with other brain malformation that is characterized by progressive microcephaly associated with abnormal facial features, hypotonia, and variable global developmental delay with impaired intellectual development and that has material basis in homozygous or compound heterozygous mutation in the TUBGCP2 gene on chromosome 10q26.
Identifier: DOID:0081266
Synonyms: CDCBM15; pachygyria, microcephaly, developmental delay, and dysmorphic facies, with or without seizures; PAMDDFS; TUBGCP2-related condition
Parent terms: is a lissencephaly; is a autosomal recessive disease; is a complex cortical dysplasia with other brain malformations; is a microcephaly; is a epilepsy; is a Facies; is a Developmental Disabilities
